Organism: Bos taurus
Source: Gene Ontology annotations
Aspect: cellular component
Evidence codes: IBA biological aspect of ancestor; IEA electronic annotation

Genes annotated directly (5):
- APOA1 (apolipoprotein A1): part of, IBA
- APOA4 (apolipoprotein A4): part of, IBA; IEA
- APOC2 (apolipoprotein C2): part of, IEA; IBA
- APOC3 (apolipoprotein C3): part of, IBA
- APOE (apolipoprotein E): part of, IBA; IEA

Genes annotated directly: part of, IEA (4):
APOA2, APOA5, APOB, APOH

GO term: chylomicron
A large lipoprotein particle (diameter 75-1200 nm) composed of a central core of triglycerides and cholesterol surrounded by a protein-phospholipid coating. The proteins include one molecule of apolipoprotein B-48 and may include a variety of apolipoproteins, including APOAs, APOCs and APOE. Chylomicrons are found in blood or lymph and carry lipids from the intestines into other body tissues.
Identifier: GO:0042627
Parent terms: is a plasma lipoprotein particle
Child terms with annotated genes: mature chylomicron (1); chylomicron remnant (1)
